phospholipid homeostasis
Canis lupus familiaris, Gene Ontology annotations

Any process involved in the maintenance of an internal steady state of phospholipid within an organism or cell.

Identifier: GO:0055091
Parent terms: is a lipid homeostasis
Aspect: biological process
Evidence codes: IBA biological aspect of ancestor; IEA electronic annotation

Genes annotated directly (3):
- ANGPTL3 (angiopoietin like 3): involved in, IBA; IEA
- TLCD1 (TLC domain containing 1): involved in, IBA; IEA
- TLCD2 (TLC domain containing 2): involved in, IBA; IEA

Genes annotated directly: involved in, IEA (9):
ABCA1 ABCB11 APOA1 HNF4A LIPG OSBPL10 OSBPL11 OSBPL9 RCN3
